Organism: Caenorhabditis elegans
Source: Alliance of Genome Resources disease annotations
Evidence codes: IEA electronic annotation

Associated genes (1):
- tent-5 (polynucleotide adenylyltransferase): implicated via orthology, IEA based on TENT5A (Hsa)

Disease: osteogenesis imperfecta type 18
An osteogenesis imperfecta characterized by congenital bowing of the long bones, wormian bones, blue sclerae, vertebral collapse, and multiple fractures in the first years of life that has material basis in homozygous or compound heterozygous mutation in TENT5A on chromosome 6q14.1.
Identifier: DOID:0111848
Synonyms: OI18; osteogenesis imperfecta type XVIII
Parent terms: is a autosomal recessive disease; is a osteogenesis imperfecta
